Gene set: hsa-miR-4697-3p
Species: Homo sapiens
Database: Harmonizome dataset TargetScan Predicted Nonconserved microRNA Targets
Link: http://www.targetscan.org/cgi-bin/targetscan/vert_70/targetscan.cgi?mirg=hsa-miR-4697-3p
Set type: microRNA
Association: target gene-microRNA associations predicted using nonconserved miRNA seed sequences
Measurement: association by computational motif search

Genes (329):
SLCO1B3, DUSP21, LSM6, TPMT, PCK2, TOMM70, LEF1, KNL1, PROS1, SNX7, AMOTL1, ENAM, GPR160, SLC60A2, SSX4B, CFHR3, HMGN5, SSX4, SSX2, SSX1, SSX2B, LRRC31, PURG, SAAL1, FBXL14,
SEPSECS, TXLNGY, SH3YL1, SFRP4, SSX3, CAMK2D, PARD3B, CCR1, CXCL9, RPL3, NIP7, QTMAN, SSX7, KIF14, DNAJC28, PKD1L1-AS1, SLC10A2, ELAC1, IKBIP, CDC7, SIRPD, ANKIB1, EPGN, RAG2, PPAT,
BEAN1, MARCHF5, RNF170, NOL9, SMC2, STAM, PAX4, FOCAD, SGCD, SLFN5, UBR1, IQCH, WIPF3, GRM7, LCOR, NKAIN2, STAT5A, AMER1, CHRNA3, ZNF30, XK, UGT2B4, VMP1, COL6A5, SPINK7,
C1orf94, SRI, RPL23A, ZNF211, SPATA13, STAP1, PPEF2, DPH5, ZNF695, GNPTAB, EED, LONRF2, TNFAIP1, MS4A2, CHRNA5, CARD16, SLC26A3, ADAMTS15, HPS6, LTBP2, KLHL3, CLDN7, CTSV, CNDP1, IGSF21,
RALGAPB, CACNA2D4, PMS1, TMEM44, PSEN1, CLCN6, SERPINA1, TMEM18, FBXW10B, TXLNG, SSTR1, PRMT2, PLXDC1, SIK2, DIDO1, ABHD15, MRPS6, TPM3, SMIM5, ETV7, AFMID, FBXW8, CIITA, TXNRD1, USP24,
ITIH3, SOX12, CLCN4, IL17B, ZNF395, DPF3, ADAM33, CD2BP2, CEP20, CDPF1, GGPS1, USP6NL, TAF5, NOL10, ATP10A, INSL3, EFCC1, SNPH, C2CD4A, C2CD4B, UCK1, PCIF1, TOE1, KIF6, CYP4F12,
RAD51B, C8orf44, TMEM130, FAM43A, PAK5, MFHAS1, DDX46, TVP23A, RERE, SFXN3, NKX2-1, ENTPD7, REXO4, ENO4, BAZ1B, EREG, EFCAB13, FKBP10, OSMR, UFD1, SP100, DAG1, MMUT, TRIM38, MXD3,
EPB41, ITPR2, CAST, LINC03040, SNIP1, ZBTB8A, AK2, ECE2, PIGN, UTRN, APBB2, RNF182, OR7D2, GPX8, ZNF41, CCDC198, ARPP19, ZNF280B, TMEFF1, PROP1, EIF4H, PPIB, TRIM68, RPGR, ODAPH,
CXCL13, ARPC5, MAGEL2, XPO5, RNPEPL1, LEMD3, MSANTD3-TMEFF1, RTL6, MVB12B, PTGS2, TMEM242, FSTL4, GYPA, MTFMT, BDH2, TPP2, HAO2, DSC3, SAP30L, COX6C, CD163, TP53RK, RMDN3, RHOXF1, PROSER2,
TP53, DCHS1, RTL8B, TOR1AIP2, FBXW7, POU3F1, UBR5, HSPB6, PXMP2, CAMSAP1, PLEKHA7, LEPR, MAP1B, POLR2M, JMJD1C, ZNF680, TRAK1, KLHL23, AIFM3, NF2, HUS1B, GCOM1, CD1E, GRPEL2, GRPEL1,
MACO1, AHCTF1, PHOSPHO2-KLHL23, ZNF761, CNGB1, SLC7A2, AKR1D1, SLC7A5, TSLP, FBLN1, KRTAP4-9, DERL2, YTHDF2, CNTRL, CACFD1, GPM6B, DNM1L, CRHR1, RHOF, CDH5, RASGRP1, ZNF506, RP9, FBXO22, PYROXD1,
RUFY2, ARL14EP, ZNF354C, FRS2, RAB9B, KL, MAPK1IP1L, ZDHHC24, MAPK4, SOX9, TMEM151B, DDHD2, ZNF317, HEPACAM, ZYG11B, HILPDA, ASPN, XIRP2, DHX15, PRSS12, DTHD1, GPATCH8, PRADC1, KCMF1, ZNF257,
MRPL30, KRTAP20-3, PXDNL, DOCK9, CDY1B, KRTAP4-7, MAP3K14, KLHL25, DSG3, UROS, NEK1, RCSD1, IQCJ, AIDA, RAB34, RPGRIP1L, COA6, CSMD3, NSD2, TRIM10, ZFYVE26, POGK, LIMD1, RALGAPA2, ZBTB21,
CDY1, SEPTIN11, CHAC1, SMG6
